Organism: Rattus norvegicus
Source: Rat Genome Database disease ontology annotations
Further genes annotated only to more specific terms: 7629
Evidence codes: ISO sequence orthology

Genes annotated directly (144):
- Abl1 (ABL proto-oncogene 1, non-receptor tyrosine kinase): ISO from ClinVar PMID:25741868
- Adnp (activity-dependent neuroprotector homeobox): ISO from ClinVar PMID:25741868
- Ankrd11 (ankyrin repeat domain 11): ISO from ClinVar PMID:21782149
- Ap4e1 (adaptor related protein complex 4 subunit epsilon 1): ISO from ClinVar PMID:25741868
- Arfgef1 (ARF guanine nucleotide exchange factor 1): ISO from ClinVar PMID:25741868
- Arid1b (AT-rich interaction domain 1B): ISO from ClinVar PMID:25741868
- Arid2 (AT-rich interaction domain 2): ISO from ClinVar PMID:25741868
- Ash1l (ASH1 like histone lysine methyltransferase): ISO from ClinVar PMID:25741868
- Asxl2 (ASXL transcriptional regulator 2): ISO from ClinVar PMID:25741868
- Atad5 (ATPase family, AAA domain containing 5): susceptibility, ISO PMID:21901109
- Atp6v1a (ATPase H+ transporting V1 subunit A): ISO from ClinVar PMID:25741868
- Atrx (ATRX, chromatin remodeler): ISO from ClinVar PMID:25741868
- Auts2: ISO from ClinVar PMID:25741868
- Bcl11a (BCL11 transcription factor A): ISO from ClinVar PMID:25741868
- Bicra (BRD4 interacting chromatin remodeling complex associated protein): ISO from ClinVar PMID:25741868
- Bmpr2 (bone morphogenetic protein receptor type 2): ISO from ClinVar PMID:25741868
- Brd4 (bromodomain containing 4): ISO from ClinVar PMID:25741868
- Brpf1 (bromodomain and PHD finger containing, 1): ISO from ClinVar PMID:25741868
- Cacna1e (calcium voltage-gated channel subunit alpha1 E): ISO from ClinVar PMID:25741868
- Cacna1g (calcium voltage-gated channel subunit alpha1 G): ISO from ClinVar PMID:25741868
- Calu (calumenin): ISO from ClinVar PMID:25741868
- Camk2b (calcium/calmodulin-dependent protein kinase II beta): ISO from ClinVar PMID:25741868
- Camta1 (calmodulin binding transcription activator 1): ISO from ClinVar PMID:25741868
- Cask (calcium/calmodulin dependent serine protein kinase): ISO from ClinVar PMID:25741868
- Chd2 (chromodomain helicase DNA binding protein 2): ISO from ClinVar PMID:25741868
- Chd3 (chromodomain helicase DNA binding protein 3): ISO from ClinVar PMID:25741868
- Chd7 (chromodomain helicase DNA binding protein 7): ISO from ClinVar PMID:25741868
- Chd8 (chromodomain helicase DNA binding protein 8): ISO from ClinVar PMID:25741868
- Cltc (clathrin heavy chain): ISO from ClinVar PMID:25741868
- Coq4 (coenzyme Q4): ISO from ClinVar PMID:25741868
- Csnk2a1 (casein kinase 2 alpha 1): ISO from ClinVar PMID:11574463
- Ctnnb1 (catenin beta 1): ISO from ClinVar PMID:23033978
- Ctsf (cathepsin F): ISO from ClinVar PMID:25741868
- Cux1 (cut-like homeobox 1): ISO from ClinVar PMID:25741868
- Deaf1 (DEAF1 transcription factor): ISO from ClinVar PMID:25741868
- Depdc5 (DEP domain containing 5, GATOR1 subcomplex subunit): ISO from ClinVar PMID:25741868
- Dnm1 (dynamin 1): ISO from ClinVar PMID:25741868
- Dpf2 (double PHD fingers 2): ISO from ClinVar PMID:25741868
- Ebp (EBP, cholestenol delta-isomerase): ISO from ClinVar PMID:25741868
- Eef1a2 (eukaryotic translation elongation factor 1 alpha 2): ISO from ClinVar PMID:25741868
- Ergic3 (ERGIC and golgi 3): ISO from ClinVar
- Fbxo11 (F-box protein 11): ISO from ClinVar PMID:25741868
- Fign (fidgetin, microtubule severing factor): ISO from ClinVar PMID:25741868
- Foxp1 (forkhead box P1): ISO from ClinVar PMID:25741868
- Ggnbp2 (gametogenetin binding protein 2): ISO from ClinVar PMID:25741868
- Gli2 (GLI family zinc finger 2): ISO from ClinVar PMID:25741868
- Gnai1 (G protein subunit alpha i1): ISO from ClinVar PMID:25741868
- Grik2 (glutamate ionotropic receptor kainate type subunit 2): ISO from ClinVar PMID:25741868
- Grin2b (glutamate ionotropic receptor NMDA type subunit 2B): ISO from ClinVar PMID:25741868
- Grin2d (glutamate ionotropic receptor NMDA type subunit 2D): ISO from ClinVar PMID:25741868
- H1f4 (H1.4 linker histone, cluster member): ISO from ClinVar PMID:25741868
- Hdac5 (histone deacetylase 5): ISO from ClinVar PMID:25741868
- Hecw2 (HECT, C2 and WW domain containing E3 ubiquitin protein ligase 2): ISO from ClinVar PMID:25741868
- Il1rapl1 (interleukin 1 receptor accessory protein-like 1): ISO from ClinVar PMID:25741868
- Iqsec1 (IQ motif and Sec7 domain ArfGEF 1): ISO from ClinVar PMID:25741868
- Kansl1 (KAT8 regulatory NSL complex subunit 1): ISO from ClinVar PMID:25741868
- Kcnh1 (potassium voltage-gated channel subfamily H member 1): ISO from ClinVar PMID:25741868
- Kcnk9 (potassium two pore domain channel subfamily K member 9): ISO from ClinVar PMID:25741868
- Kcnq3 (potassium voltage-gated channel subfamily Q member 3): ISO from ClinVar PMID:25741868
- Kdm3b (lysine demethylase 3B): ISO from ClinVar PMID:25741868
- Kdm4b (lysine demethylase 4B): ISO from ClinVar PMID:25741868
- Kdm5b (lysine demethylase 5B): ISO from ClinVar PMID:25741868
- Kdm5c (lysine demethylase 5C): ISO from ClinVar PMID:25741868
- Kdm6b (lysine demethylase 6B): ISO from ClinVar PMID:25741868
- Kif11 (kinesin family member 11): ISO from ClinVar PMID:25741868
- Kif1a (kinesin family member 1A): ISO from ClinVar PMID:25741868
- Kirrel3 (kirre like nephrin family adhesion molecule 3): ISO from ClinVar PMID:25741868
- Kmt2a (lysine methyltransferase 2A): ISO from ClinVar PMID:25741868
- Lama5 (laminin subunit alpha 5): ISO from ClinVar PMID:25741868
- Lrp1 (LDL receptor related protein 1): ISO from ClinVar PMID:25741868
- Magel2 (MAGE family member L2): ISO from ClinVar PMID:25741868
- Magt1 (magnesium transporter 1): ISO from ClinVar
- Mapk8ip3 (mitogen-activated protein kinase 8 interacting protein 3): ISO from ClinVar PMID:25741868
- Mark2 (microtubule affinity regulating kinase 2): ISO from ClinVar PMID:25741868
- Mecp2 (methyl CpG binding protein 2): ISO from ClinVar PMID:25741868
- Med12l (mediator complex subunit 12L): ISO from ClinVar PMID:25741868
- Med13 (mediator complex subunit 13): ISO from ClinVar PMID:25741868
- Mmp15 (matrix metallopeptidase 15): ISO from ClinVar PMID:25741868
- Myh10 (myosin heavy chain 10): ISO from ClinVar PMID:25741868
- Myrf (myelin regulatory factor): ISO from ClinVar PMID:25741868
- Naa15 (N(alpha)-acetyltransferase 15, NatA auxiliary subunit): ISO from ClinVar PMID:25741868
- Nalcn (sodium leak channel, non-selective): ISO from ClinVar PMID:25741868
- Nbea (neurobeachin): ISO from ClinVar PMID:25741868
- Nedd4l (NEDD4 like E3 ubiquitin protein ligase): ISO from ClinVar PMID:25741868
- Nefl (neurofilament light chain): ISO from ClinVar PMID:12477167
- Nr4a2 (nuclear receptor subfamily 4, group A, member 2): ISO from ClinVar PMID:25741868
- Ntrk2 (neurotrophic receptor tyrosine kinase 2): ISO from ClinVar PMID:23512795
- Nup214 (nucleoporin 214): ISO from ClinVar PMID:25741868
- Pax6 (paired box 6): ISO from ClinVar PMID:25741868
- Phf12 (PHD finger protein 12): ISO from ClinVar PMID:25741868
- Phf6 (PHD finger protein 6): ISO from ClinVar PMID:25741868
- Phip (PHIP subunit of CUL4-Ring ligase complex): ISO from ClinVar PMID:25741868
- Polr2a (RNA polymerase II subunit A): ISO from ClinVar PMID:25741868
- Ppp3ca (protein phosphatase 3 catalytic subunit alpha): ISO from ClinVar PMID:25741868
- Prpf8 (pre-mRNA processing factor 8): ISO from ClinVar PMID:25741868
- Prr12 (proline rich 12): ISO from ClinVar PMID:25741868
- Ptchd1 (patched domain containing 1): ISO from ClinVar PMID:25741868
- Rac1 (Rac family small GTPase 1): ISO from ClinVar PMID:25741868
- Rai1 (retinoic acid induced 1): ISO from ClinVar PMID:25741868
- Ralgapb (Ral GTPase activating protein non-catalytic subunit beta): ISO from ClinVar PMID:25741868
- Rere (arginine-glutamic acid dipeptide repeats): ISO from ClinVar PMID:25741868
- Rfx3 (regulatory factor X3): ISO from ClinVar PMID:25741868
- Satb2 (SATB homeobox 2): ISO from ClinVar PMID:25741868
- Scn2a (sodium voltage-gated channel alpha subunit 2): ISO from ClinVar PMID:25741868
- Scn8a (sodium voltage-gated channel alpha subunit 8): ISO from ClinVar PMID:28492532
- Setbp1 (SET binding protein 1): ISO from ClinVar PMID:25741868
- Setd1a (SET domain containing 1A, histone lysine methyltransferase): ISO from ClinVar PMID:25741868
- Setd2 (SET domain containing 2, histone lysine methyltransferase): ISO from ClinVar PMID:25741868
- Slc2a1 (solute carrier family 2 member 1): ISO from ClinVar PMID:19630075
- Slc6a8 (solute carrier family 6 member 8): ISO from ClinVar PMID:25741868
- Smarca2 (SWI/SNF related BAF chromatin remodeling complex subunit ATPase 2): ISO from ClinVar PMID:25741868
- Smarcb1 (SWI/SNF related BAF chromatin remodeling complex subunit B1): ISO from ClinVar PMID:10521299
- Sms (spermine synthase): ISO from ClinVar PMID:25741868
- Son (SON DNA and RNA binding protein): ISO from ClinVar PMID:25741868
- Sos2 (SOS Ras/Rho guanine nucleotide exchange factor 2): ISO from ClinVar PMID:25741868
- Sox5 (SRY-box transcription factor 5): ISO from ClinVar PMID:25741868
- Sox6 (SRY-box transcription factor 6): ISO from ClinVar PMID:25741868
- Spen (spen family transcriptional repressor): ISO from ClinVar PMID:25741868
- Sptbn1 (spectrin, beta, non-erythrocytic 1): ISO from ClinVar PMID:25741868
- Srcap (Snf2-related CREBBP activator protein): ISO from ClinVar PMID:25741868
- Ssbp3 (single stranded DNA binding protein 3): ISO from ClinVar PMID:25741868
- Suz12 (SUZ12 polycomb repressive complex 2 subunit): ISO from ClinVar PMID:25741868
- Tcf12 (transcription factor 12): ISO from ClinVar PMID:25741868
- Tcf20 (transcription factor 20): ISO from ClinVar PMID:25741868
- Tcf4 (transcription factor 4): ISO from ClinVar PMID:25741868
- Tctn1 (tectonic family member 1): ISO from ClinVar PMID:25741868
- Tet3 (tet methylcytosine dioxygenase 3): ISO from ClinVar PMID:25741868
- Tgfb3 (transforming growth factor, beta 3): ISO from ClinVar PMID:23824657
- Tlk2 (tousled-like kinase 2): ISO from ClinVar PMID:25741868
- Tnrc6b (trinucleotide repeat containing adaptor 6B): ISO from ClinVar PMID:25741868
- Tp53bp1 (tumor protein p53 binding protein 1): ISO from ClinVar PMID:25741868
- Trio (trio Rho guanine nucleotide exchange factor): ISO from ClinVar PMID:25741868
- Trip12 (thyroid hormone receptor interactor 12): ISO from ClinVar PMID:25741868
- Trrap (transformation/transcription domain-associated protein): ISO from ClinVar PMID:25741868
- Tubb2a (tubulin, beta 2A class IIa): ISO from ClinVar PMID:25741868
- Tubb3 (tubulin, beta 3 class III): ISO from ClinVar PMID:25741868
- Ube4b (ubiquitination factor E4B): ISO from ClinVar PMID:25741868
- Ubr4 (ubiquitin protein ligase E3 component n-recognin 4): ISO from ClinVar PMID:25741868
- Upf1 (UPF1, RNA helicase and ATPase): ISO from ClinVar PMID:25741868
- Usp9x (ubiquitin specific peptidase 9, X-linked): ISO from ClinVar PMID:25741868
- Wdr26 (WD repeat domain 26): ISO from ClinVar PMID:25741868
- Wdr45 (WD repeat domain 45): ISO from ClinVar PMID:25741868
- Zfhx3 (zinc finger homeobox 3): ISO from ClinVar PMID:25741868
- Zmiz1 (zinc finger, MIZ-type containing 1): ISO from ClinVar PMID:25741868

Disease: Developmental Disease
Mental or physical disorders that usually manifest during the equivalent of human childhood or teenage years.
Identifier: DOID:9008582
Synonyms: developmental disorder; development diseases
Parent terms: is a disease
Child terms with annotated genes: Yoon-Bellen neurodevelopmental syndrome (1); bone development disease (1495); fetal akinesia deformation sequence syndrome (29); congenital heart disease (1028); congenital structural myopathy (57); Congenital, Hereditary, and Neonatal Diseases and Abnormalities (7209); RAUCH-STEINDL SYNDROME (1); Neurodevelopmental Disorders (3210); VISS syndrome (1); Language Development Disorders (138); RADIO-TARTAGLIA SYNDROME (1); Thrombocytopenia 8 (1)
